# TFIIF-class transcription factor complex binding

Organism: Homo sapiens
Source: Gene Ontology annotations
Aspect: molecular function
Evidence codes: IBA biological aspect of ancestor; IPI physical interaction

Binding to a general RNA polymerase II transcription factor belonging to the TFIIF complex, one of the factors involved in formation of the preinitiation complex (PIC) by RNA polymerase II.

Genes annotated directly (2):
- CTDP1 (CTD phosphatase 1): enables, IPI with GTF2F1 PMID:12732728; IPI with GTF2F1 PMID:15723517
- GTF2F1 (general transcription factor IIF subunit 1): enables, IBA

Identifier: GO:0001096
Synonyms: TFIIF-class transcription factor binding
Parent terms: is a RNA polymerase II general transcription initiation factor binding
